Organism: Homo sapiens
Source: Harmonizome dataset HMDB Metabolites of Enzymes
Set type: metabolite
Association: protein-metabolite associations by manual literature curation
Measurement: association by literature curation

Genes (19):
- HTR2B (5-hydroxytryptamine receptor 2B)
- CYP2D6 (cytochrome P450 family 2 subfamily D member 6 (gene/pseudogene))
- ADRA1D (adrenoceptor alpha 1D)
- HTR1A (5-hydroxytryptamine receptor 1A)
- ADRA1A (adrenoceptor alpha 1A)
- ADRA2C (adrenoceptor alpha 2C)
- DRD1 (dopamine receptor D1)
- HTR2C (5-hydroxytryptamine receptor 2C)
- DRD3 (dopamine receptor D3)
- DRD4 (dopamine receptor D4)
- ADRA2A (adrenoceptor alpha 2A)
- DRD5 (dopamine receptor D5)
- CYP3A4 (cytochrome P450 family 3 subfamily A member 4)
- HTR1D (5-hydroxytryptamine receptor 1D)
- ADRA1B (adrenoceptor alpha 1B)
- DRD2 (dopamine receptor D2)
- HTR1B (5-hydroxytryptamine receptor 1B)
- ADRA2B (adrenoceptor alpha 2B)
- HTR2A (5-hydroxytryptamine receptor 2A)

Gene list: Pergolide
A diamine that is ergoline in which the beta-hydrogen at position 8 is replaced by a (methylthio)methyl group and the hydrogen attached to the piperidine nitrogen (position 6) is replaced by a propyl group. A dopamine D2 receptor agonist which also has D1 and D2 agonist properties, it is used as the mesylate salt in the management of Parkinson's disease, although it was withdrawn from the U.S. and Canadian markets in 2007 due to an increased risk of cardiac valve dysfunction. (Chemical Entities of Biological Interest Ontology, CHEBI_63617)
Link: http://www.hmdb.ca/metabolites/HMDB15317
